Diabetes Insipidus
Homo sapiens, Harmonizome dataset DisGeNET Gene-Disease Associations

Link: https://www.disgenet.org/browser/0/1/0/C4015884
Set type: disease
Association: gene-disease associations curated from genetic association studies
Measurement: genetic association by data aggregation from genome-wide association and other genetic association studies

Genes (57):
AKT1, ALMS1, ALX3, APP, AQP2, ARNT2, ATP6AP2, AVP, AVPR2, BTNL2, CDON, CISD2, CSF2, CTLA4, ENDOV, ERBB2, FGFR1, GH1, GLA, GLB1, GPR161, HAS2, HESX1, HLA-DPA1, HLA-DPB1,
HLA-DRB1, IGF1, KCNJ5, LAMC2, LEPR, LHX4, LNPEP, MAP2K7, MATN4, OCRL, OTX2, PCSK1, PGR, POMC, PROKR2, PRPS1, PRTN3, PTEN, PTPN22, RALGAPB, ROBO1, SIRT1, SIX3, SLC52A2, SLC52A3,
SOD1, SOX2, SOX3, TP53, UBB, WDR11, WFS1
